Transcription factor: Setd1a (SET domain containing 1A)
Species: Mus musculus
Database: TransmiR v3, ChIP-seq

Level 1: binding at a predicted promoter (115):
mmu-mir-5620, mmu-mir-7227, mmu-mir-126a, mmu-mir-5624, mmu-mir-146b, mmu-mir-695, mmu-mir-5119, mmu-mir-7004, mmu-mir-7055, mmu-mir-5627, mmu-mir-5136, mmu-mir-449c, mmu-mir-6409, mmu-mir-7673, mmu-mir-670, mmu-mir-6963, mmu-mir-1271, mmu-mir-26b, mmu-mir-185, mmu-mir-8111, mmu-mir-23b, mmu-mir-6236, mmu-mir-125b-1, mmu-mir-7223, mmu-mir-6896,
mmu-mir-497b, mmu-mir-7671, mmu-mir-449b, mmu-mir-143, mmu-mir-3074-2, mmu-mir-3057, mmu-mir-674, mmu-mir-449a, mmu-mir-5098, mmu-mir-9-3, mmu-mir-3473c, mmu-mir-12187, mmu-mir-21a, mmu-mir-191, mmu-mir-484, mmu-mir-7655, mmu-mir-12197, mmu-mir-7216, mmu-mir-6343, mmu-mir-6352, mmu-mir-7062, mmu-mir-1945, mmu-mir-7088, mmu-mir-106b, mmu-mir-3083b,
mmu-mir-93, mmu-mir-1970c, mmu-mir-762, mmu-mir-25, mmu-mir-101c, mmu-mir-129-2, mmu-mir-12185, mmu-mir-5104b, mmu-mir-6385, mmu-mir-1191b, mmu-mir-688, mmu-mir-145a, mmu-mir-8100, mmu-mir-12186, mmu-mir-1941, mmu-mir-12191, mmu-mir-7012, mmu-mir-8107, mmu-mir-219a-1, mmu-mir-187, mmu-mir-6369, mmu-mir-204, mmu-mir-7226, mmu-mir-6995, mmu-mir-3102,
mmu-mir-6977, mmu-mir-425, mmu-mir-126b, mmu-mir-7091, mmu-mir-7658, mmu-mir-12188, mmu-mir-12192, mmu-mir-12202, mmu-mir-7025, mmu-mir-7085, mmu-mir-6376, mmu-mir-8109, mmu-mir-1956, mmu-mir-5112, mmu-mir-804, mmu-mir-3063, mmu-mir-12193, mmu-mir-9b-3, mmu-mir-7240, mmu-mir-3099, mmu-mir-6537, mmu-mir-6899, mmu-mir-3059, mmu-mir-138-2, mmu-mir-24-1,
mmu-mir-12180, mmu-mir-139, mmu-mir-27b, mmu-mir-1946b, mmu-mir-5615-1, mmu-mir-701, mmu-mir-6903, mmu-mir-12206, mmu-mir-6546, mmu-mir-7666, mmu-mir-1942, mmu-mir-3086, mmu-mir-1970b, mmu-mir-6941, mmu-mir-130c

Level 2: binding at a promoter supported by high-throughput data (443):
mmu-mir-467a-8, mmu-mir-6418, mmu-mir-6991, mmu-mir-22, mmu-mir-7647, mmu-mir-7669, mmu-mir-6968, mmu-mir-7065, mmu-mir-466b-8, mmu-mir-3618, mmu-mir-719, mmu-mir-301a, mmu-mir-466n, mmu-mir-3113, mmu-mir-6976, mmu-mir-8103, mmu-mir-6929, mmu-mir-467a-1, mmu-mir-671, mmu-mir-1966, mmu-mir-6931, mmu-mir-7073, mmu-mir-7034, mmu-mir-6964, mmu-mir-1951,
mmu-mir-7064, mmu-mir-3474, mmu-mir-7068, mmu-mir-186, mmu-mir-7662, mmu-mir-5125, mmu-mir-1843b, mmu-mir-7009, mmu-mir-3971, mmu-mir-7018, mmu-mir-1960, mmu-mir-669h, mmu-mir-103-1, mmu-mir-5616, mmu-mir-193a, mmu-mir-6986, mmu-mir-700, mmu-mir-706, mmu-mir-467a-3, mmu-mir-7038, mmu-mir-7231, mmu-mir-147, mmu-mir-686, mmu-mir-6902, mmu-mir-744,
mmu-mir-669d, mmu-mir-6345, mmu-mir-466g, mmu-mir-7081, mmu-mir-26a-2, mmu-mir-669a-2, mmu-mir-8108, mmu-mir-340, mmu-mir-7006, mmu-mir-219c, mmu-mir-7071, mmu-mir-30c-1, mmu-mir-149, mmu-mir-30e, mmu-mir-16-2, mmu-mir-7066, mmu-mir-7083, mmu-mir-669a-1, mmu-mir-466b-4, mmu-mir-7020, mmu-mir-7238, mmu-mir-151, mmu-mir-7069, mmu-mir-669m-1, mmu-mir-153,
mmu-mir-6769b, mmu-mir-6989, mmu-mir-6371, mmu-mir-7063, mmu-mir-7048, mmu-mir-6897, mmu-mir-6913, mmu-mir-7674, mmu-mir-7060, mmu-mir-3075, mmu-mir-5100, mmu-mir-6952, mmu-mir-8106, mmu-mir-7074, mmu-mir-6951, mmu-mir-7661, mmu-mir-467a-7, mmu-mir-669a-4, mmu-mir-6967-2, mmu-mir-705, mmu-mir-7037, mmu-mir-7035, mmu-mir-5121, mmu-mir-101b, mmu-mir-3064,
mmu-mir-6392, mmu-mir-350, mmu-mir-1894, mmu-mir-669d-2, mmu-mir-1898, mmu-mir-466d, mmu-mir-467e, mmu-mir-669a-12, mmu-mir-1198, mmu-mir-30c-2, mmu-mir-466h, mmu-mir-6920, mmu-mir-669a-6, mmu-mir-3091, mmu-mir-7077, mmu-mir-6901, mmu-mir-669a-9, mmu-mir-7225, mmu-mir-6926, mmu-mir-3572, mmu-mir-1839, mmu-mir-7027, mmu-mir-7033, mmu-mir-3094, mmu-mir-1929,
mmu-mir-8104, mmu-mir-3066, mmu-mir-7078, mmu-mir-30a, mmu-mir-7039, mmu-mir-7115, mmu-mir-297a-4, mmu-mir-7028, mmu-let-7d, mmu-mir-7031, mmu-mir-6984, mmu-mir-466b-7, mmu-mir-7024, mmu-mir-6910, mmu-mir-669a-11, mmu-mir-7041, mmu-mir-7043, mmu-mir-1934, mmu-mir-7117, mmu-mir-669c, mmu-mir-1981, mmu-mir-467a-9, mmu-mir-7032, mmu-mir-466e, mmu-mir-6943,
mmu-mir-1927, mmu-mir-5618, mmu-mir-6992, mmu-mir-7075, mmu-let-7f-1, mmu-mir-7079, mmu-mir-6911, mmu-mir-7243, mmu-mir-3087, mmu-mir-466f-3, mmu-mir-7682, mmu-mir-6916, mmu-mir-2861, mmu-mir-467d, mmu-mir-210, mmu-mir-704, mmu-mir-7667, mmu-mir-3101, mmu-mir-7013, mmu-mir-146a, mmu-mir-6954, mmu-mir-297a-2, mmu-mir-6987, mmu-mir-8098, mmu-mir-148b,
mmu-mir-6958, mmu-mir-669b, mmu-mir-466l, mmu-mir-331, mmu-mir-669a-5, mmu-mir-7672, mmu-mir-1291, mmu-mir-7021, mmu-mir-7030, mmu-mir-6403, mmu-mir-1938, mmu-mir-669o, mmu-mir-6998, mmu-mir-3473d, mmu-mir-33, mmu-mir-6965, mmu-mir-7070, mmu-mir-466b-3, mmu-mir-7654, mmu-mir-6936, mmu-mir-669a-10, mmu-mir-7015, mmu-mir-678, mmu-mir-6962, mmu-mir-1947,
mmu-mir-100, mmu-mir-6928, mmu-mir-1943, mmu-mir-466m, mmu-mir-6935, mmu-mir-6959, mmu-let-7f-2, mmu-mir-7053, mmu-mir-30d, mmu-mir-872, mmu-mir-466c-3, mmu-mir-3061, mmu-mir-3084-1, mmu-mir-6516, mmu-mir-219b, mmu-mir-466c-1, mmu-mir-7668, mmu-mir-5122, mmu-mir-7002, mmu-mir-297a-3, mmu-mir-1949, mmu-mir-7578, mmu-mir-5131, mmu-mir-7219, mmu-mir-669j,
mmu-mir-16-1, mmu-mir-1964, mmu-mir-7652, mmu-mir-6541, mmu-mir-7657, mmu-mir-343, mmu-mir-5623, mmu-mir-7054, mmu-mir-7016, mmu-mir-92b, mmu-mir-6919, mmu-mir-669p-2, mmu-mir-3473e, mmu-mir-6966, mmu-mir-466o, mmu-mir-467a-2, mmu-mir-3076, mmu-mir-3092, mmu-mir-3082, mmu-mir-467b, mmu-mir-3569, mmu-mir-669k, mmu-mir-7036b, mmu-mir-6971, mmu-mir-6908,
mmu-mir-1968, mmu-mir-467a-5, mmu-mir-467c, mmu-mir-466b-6, mmu-mir-1190, mmu-mir-6942, mmu-mir-6359, mmu-mir-7003, mmu-mir-1967, mmu-mir-29b-2, mmu-mir-6933, mmu-mir-7116, mmu-mir-7675, mmu-mir-6915, mmu-mir-467a-6, mmu-mir-7092, mmu-mir-702, mmu-mir-669l, mmu-mir-1950, mmu-mir-7670, mmu-mir-7a-1, mmu-mir-3058, mmu-mir-6999, mmu-mir-3068, mmu-mir-129-1,
mmu-mir-6900, mmu-mir-5622, mmu-mir-7067, mmu-mir-7046, mmu-mir-7029, mmu-mir-5625, mmu-mir-694, mmu-mir-7008, mmu-mir-669a-8, mmu-mir-1893, mmu-mir-423, mmu-mir-7042, mmu-mir-7665, mmu-mir-669a-3, mmu-mir-5128, mmu-mir-5123, mmu-mir-3062, mmu-mir-7026, mmu-mir-7090, mmu-mir-8092, mmu-mir-1192, mmu-mir-3084-2, mmu-mir-339, mmu-mir-697, mmu-mir-546,
mmu-mir-5113, mmu-mir-6374, mmu-mir-3097, mmu-mir-3069, mmu-mir-1931, mmu-mir-5617, mmu-mir-6994, mmu-mir-664, mmu-mir-6912, mmu-mir-7036a, mmu-mir-7236, mmu-mir-6960, mmu-mir-148a, mmu-mir-1982, mmu-mir-7051, mmu-mir-692-1, mmu-mir-6944, mmu-mir-3112, mmu-mir-7022, mmu-mir-6914, mmu-mir-7049, mmu-mir-466b-5, mmu-mir-98, mmu-mir-320, mmu-mir-5116,
mmu-mir-6938, mmu-mir-7061, mmu-mir-7663, mmu-mir-1896, mmu-mir-7000, mmu-mir-6953, mmu-mir-6975, mmu-mir-6918, mmu-mir-297b, mmu-mir-3535, mmu-mir-669f, mmu-mir-6947, mmu-mir-1958, mmu-mir-1957a, mmu-mir-6948, mmu-mir-5619, mmu-mir-3098, mmu-mir-466a, mmu-mir-5106, mmu-mir-7651, mmu-mir-7646, mmu-mir-7082, mmu-mir-466c-2, mmu-mir-467a-10, mmu-mir-128-1,
mmu-mir-5134, mmu-mir-1892, mmu-mir-140, mmu-mir-3103, mmu-mir-6904, mmu-mir-6955, mmu-mir-8112, mmu-mir-3473a, mmu-mir-32, mmu-mir-8094, mmu-mir-693, mmu-mir-669m-2, mmu-mir-3077, mmu-mir-6956, mmu-mir-3473g, mmu-mir-1249, mmu-mir-669a-7, mmu-mir-6925, mmu-mir-491, mmu-mir-1930, mmu-mir-6979, mmu-mir-467a-4, mmu-mir-297c, mmu-mir-6907, mmu-mir-6945,
mmu-mir-7214, mmu-mir-6934, mmu-mir-7052, mmu-mir-698, mmu-mir-669p-1, mmu-mir-6932, mmu-mir-466f-2, mmu-mir-7650, mmu-mir-3960, mmu-mir-6967-1, mmu-mir-1191a, mmu-let-7a-2, mmu-mir-6937, mmu-mir-669i, mmu-mir-669e, mmu-mir-207, mmu-mir-877, mmu-mir-3060, mmu-mir-8093, mmu-mir-5133, mmu-mir-15a, mmu-mir-6940, mmu-mir-6970, mmu-mir-6921, mmu-mir-7087,
mmu-mir-6997, mmu-mir-707, mmu-mir-669g, mmu-mir-8101, mmu-mir-709, mmu-mir-677, mmu-mir-6946, mmu-mir-1306, mmu-mir-466f-1, mmu-mir-7119, mmu-mir-29c, mmu-mir-6990, mmu-mir-761, mmu-mir-690, mmu-mir-8102, mmu-mir-7017, mmu-mir-7664, mmu-mir-8097, mmu-mir-466b-1, mmu-mir-1b, mmu-mir-6993, mmu-mir-103-2, mmu-mir-8118, mmu-mir-6922, mmu-mir-345,
mmu-mir-466b-2, mmu-mir-9768, mmu-mir-6988, mmu-let-7g, mmu-mir-15b, mmu-mir-6930, mmu-mir-598, mmu-let-7a-1, mmu-mir-6898, mmu-mir-7019, mmu-mir-6905, mmu-mir-466p, mmu-mir-687, mmu-mir-7648, mmu-mir-5621, mmu-mir-6407, mmu-mir-7237, mmu-mir-7084
